LIMCH1
Homo sapiens, miEAA, NPInter mature

microRNAs (100):
hsa-miR-1197, hsa-miR-1202, hsa-miR-122-3p, hsa-miR-1228-3p, hsa-miR-124-3p, hsa-miR-1245a, hsa-miR-1250-5p, hsa-miR-1265, hsa-miR-1272, hsa-miR-1279, hsa-miR-1299, hsa-miR-130b-3p, hsa-miR-137-3p, hsa-miR-138-1-3p, hsa-miR-141-3p, hsa-miR-146a-3p, hsa-miR-146b-3p, hsa-miR-155-3p, hsa-miR-181a-3p, hsa-miR-181b-5p, hsa-miR-181c-3p, hsa-miR-181d-5p, hsa-miR-1914-3p, hsa-miR-192-3p, hsa-miR-19a-3p,
hsa-miR-19b-1-5p, hsa-miR-200a-3p, hsa-miR-200b-3p, hsa-miR-203a-3p, hsa-miR-205-3p, hsa-miR-2054, hsa-miR-2113, hsa-miR-212-3p, hsa-miR-215-5p, hsa-miR-217-5p, hsa-miR-24-2-5p, hsa-miR-302a-3p, hsa-miR-302b-3p, hsa-miR-302c-3p, hsa-miR-302d-3p, hsa-miR-3074-3p, hsa-miR-30a-3p, hsa-miR-30b-3p, hsa-miR-30c-1-3p, hsa-miR-30d-3p, hsa-miR-30e-3p, hsa-miR-3144-3p, hsa-miR-3145-3p, hsa-miR-3148, hsa-miR-3164,
hsa-miR-3165, hsa-miR-3171, hsa-miR-3183, hsa-miR-33a-3p, hsa-miR-373-3p, hsa-miR-374a-3p, hsa-miR-374b-3p, hsa-miR-376c-3p, hsa-miR-380-3p, hsa-miR-425-3p, hsa-miR-4262, hsa-miR-4263, hsa-miR-4267, hsa-miR-4326, hsa-miR-493-3p, hsa-miR-499a-3p, hsa-miR-505-3p, hsa-miR-506-3p, hsa-miR-509-3p, hsa-miR-515-3p, hsa-miR-518a-3p, hsa-miR-520b-3p, hsa-miR-520c-3p, hsa-miR-520d-3p, hsa-miR-520e-3p,
hsa-miR-520g-3p, hsa-miR-520h, hsa-miR-527, hsa-miR-548b-3p, hsa-miR-548c-3p, hsa-miR-548l, hsa-miR-548m, hsa-miR-548n, hsa-miR-577, hsa-miR-582-3p, hsa-miR-587, hsa-miR-593-3p, hsa-miR-618, hsa-miR-630, hsa-miR-654-3p, hsa-miR-664a-3p, hsa-miR-802, hsa-miR-875-3p, hsa-miR-877-3p, hsa-miR-889-3p, hsa-miR-890, hsa-miR-892a, hsa-miR-9-3p, hsa-miR-942-5p, hsa-miR-944
